Organism: Homo sapiens
Source: miEAA, GO Annotations indirect mature

microRNAs (68):
hsa-miR-1228-5p, hsa-miR-1237-5p, hsa-miR-1275, hsa-miR-1286, hsa-miR-15a-5p, hsa-miR-15b-5p, hsa-miR-16-5p, hsa-miR-17-5p, hsa-miR-18a-3p, hsa-miR-195-5p, hsa-miR-21-5p, hsa-miR-2467-3p, hsa-miR-25-5p, hsa-miR-2861, hsa-miR-3116, hsa-miR-3152-3p, hsa-miR-3175, hsa-miR-3191-5p, hsa-miR-326, hsa-miR-330-5p, hsa-miR-3612, hsa-miR-3659, hsa-miR-3678-3p, hsa-miR-424-5p, hsa-miR-425-5p,
hsa-miR-4254, hsa-miR-4259, hsa-miR-4443, hsa-miR-4486, hsa-miR-4488, hsa-miR-4505, hsa-miR-4661-3p, hsa-miR-4665-5p, hsa-miR-4697-5p, hsa-miR-4706, hsa-miR-4722-5p, hsa-miR-4731-5p, hsa-miR-4749-5p, hsa-miR-4781-5p, hsa-miR-485-5p, hsa-miR-497-5p, hsa-miR-518c-5p, hsa-miR-520a-5p, hsa-miR-525-5p, hsa-miR-5586-3p, hsa-miR-571, hsa-miR-5787, hsa-miR-650, hsa-miR-6731-5p, hsa-miR-6751-5p,
hsa-miR-6764-3p, hsa-miR-6777-5p, hsa-miR-6803-5p, hsa-miR-6817-3p, hsa-miR-6824-3p, hsa-miR-6838-5p, hsa-miR-6846-5p, hsa-miR-6848-5p, hsa-miR-6873-3p, hsa-miR-6884-5p, hsa-miR-6889-5p, hsa-miR-7109-5p, hsa-miR-7110-3p, hsa-miR-7855-5p, hsa-miR-8085, hsa-miR-873-5p, hsa-miR-890, hsa-miR-922

microRNA set: immune complex clearance (GO:0002434)
